Organism: Homo sapiens
Source: Human Phenotype Ontology gene annotations

Genes with this phenotype in their diseases (41):
- SLC30A10 (solute carrier family 30 member 10): Cirrhosis-dystonia-polycythemia-hypermanganesemia syndrome (ORPHA:309854, frequent)
- POLG (DNA polymerase gamma, catalytic subunit): Autosomal dominant progressive external ophthalmoplegia (ORPHA:254892, frequent)
- DDHD2 (DDHD domain containing 2): hereditary spastic paraplegia 54 (OMIM:615033, 3/12)
- KCNK9 (potassium two pore domain channel subfamily K member 9): Birk-Barel syndrome (ORPHA:166108, frequent)
- LRRK2 (leucine rich repeat kinase 2): Hereditary late-onset Parkinson disease (ORPHA:411602, occasional)
- SLC6A3 (solute carrier family 6 member 3): classic dopamine transporter deficiency syndrome (OMIM:613135, 11/11); Infantile dystonia-parkinsonism (ORPHA:238455, frequent)
- JAM2 (junctional adhesion molecule 2): basal ganglia calcification, idiopathic, 8, autosomal recessive (OMIM:618824, 2/7)
- TXNL4A (thioredoxin like 4A): choanal atresia-hearing loss-cardiac defects-craniofacial dysmorphism syndrome (OMIM:608572)
- RNU2-2 (RNA, U2 small nuclear 2): developmental and epileptic encephalopathy 119 (OMIM:621304, 2/2)
- RRM2B (ribonucleotide reductase regulatory TP53 inducible subunit M2B): Autosomal dominant progressive external ophthalmoplegia (ORPHA:254892, frequent)
- PPFIA3 (PPFI scaffold protein A3): PPFIA3-related neurodevelopmental disorder (OMIM:621122, 1/1)
- DNAJC6 (DnaJ heat shock protein family (Hsp40) member C6): Atypical juvenile parkinsonism (ORPHA:391411, very frequent); juvenile onset Parkinson disease 19A (OMIM:615528, 2/2)
- WARS2 (tryptophanyl tRNA synthetase 2, mitochondrial): Infantile dystonia-parkinsonism (ORPHA:238455, frequent)
- GIGYF2 (GRB10 interacting GYF protein 2): Hereditary late-onset Parkinson disease (ORPHA:411602, occasional)
- TWNK (twinkle mtDNA helicase): Autosomal dominant progressive external ophthalmoplegia (ORPHA:254892, frequent)
- CC2D1A (coiled-coil and C2 domain containing 1A): intellectual developmental disorder, autosomal recessive 3 (OMIM:608443)
- FTL (ferritin light chain): neuroferritinopathy (OMIM:606159, 13/38); Neuroferritinopathy (ORPHA:157846, frequent)
- ATP13A2 (ATPase cation transporting 13A2): Kufor-Rakeb syndrome (ORPHA:306674, frequent)
- SPR (sepiapterin reductase): Dopa-responsive dystonia due to sepiapterin reductase deficiency (ORPHA:70594, frequent)
- SLC18A2 (solute carrier family 18 member A2): brain dopamine-serotonin vesicular transport disease (OMIM:618049, 1/1); Brain dopamine-serotonin vesicular transport disease (ORPHA:352649, very frequent)
- GBA1 (glucosylceramidase beta 1): Hereditary late-onset Parkinson disease (ORPHA:411602, occasional)
- PLAA (phospholipase A2 activating protein): neurodevelopmental disorder with progressive microcephaly, spasticity, and brain anomalies (OMIM:617527)
- MYMX (myomixer, myoblast fusion factor): Carey-Fineman-Ziter syndrome 2 (OMIM:619941, 2/2)
- TECPR2 (tectonin beta-propeller repeat containing 2): Hereditary sensory and autonomic neuropathy due to TECPR2 mutation (ORPHA:320385, frequent); hereditary spastic paraplegia 49 (OMIM:615031, 5/5)
- PODXL (podocalyxin like): Atypical juvenile parkinsonism (ORPHA:391411, very frequent)
- CNTNAP1 (contactin associated protein 1): congenital hypomyelinating neuropathy 3 (OMIM:618186, 1/3)
- VPS35 (VPS35 retromer complex component): Hereditary late-onset Parkinson disease (ORPHA:411602, occasional)
- DNAJC13 (DnaJ heat shock protein family (Hsp40) member C13): Hereditary late-onset Parkinson disease (ORPHA:411602, occasional)
- SLC39A14 (solute carrier family 39 member 14): hypermanganesemia with dystonia 2 (OMIM:617013, 1/9); Dystonia-parkinsonism-hypermanganesemia syndrome (ORPHA:521406, frequent)
- SYNJ1 (synaptojanin 1): Atypical juvenile parkinsonism (ORPHA:391411, very frequent)
- SNCA (synuclein alpha): Hereditary late-onset Parkinson disease (ORPHA:411602, occasional); Parkinsonian-pyramidal syndrome (ORPHA:171695, frequent)
- PRDX3 (peroxiredoxin 3): spinocerebellar ataxia, autosomal recessive 32 (OMIM:619862, 1/5)
- ATCAY (ATCAY kinesin light chain interacting caytaxin): Cayman type cerebellar ataxia (OMIM:601238, 5/5)
- SLC25A4 (solute carrier family 25 member 4): Autosomal dominant progressive external ophthalmoplegia (ORPHA:254892, frequent)
- POLG2 (DNA polymerase gamma 2, accessory subunit): Autosomal dominant progressive external ophthalmoplegia (ORPHA:254892, frequent)
- ATP1A3 (ATPase Na+/K+ transporting subunit alpha 3): dystonia 12 (OMIM:128235); Rapid-onset dystonia-parkinsonism (ORPHA:71517, frequent)
- PLA2G6 (phospholipase A2 group VI): PLA2G6-related neurodegeneration, adult-onset (ORPHA:199351, frequent); autosomal recessive Parkinson disease 14 (OMIM:612953, 1/3)
- CLTC (clathrin heavy chain): intellectual developmental disorder, autosomal dominant 56 (OMIM:617854, 1/12)
- FBXO7 (F-box protein 7): Parkinsonian-pyramidal syndrome (ORPHA:171695, frequent); parkinsonian-pyramidal syndrome (OMIM:260300, 3/10)
- ATP6AP2 (ATPase H+ transporting accessory protein 2): X-linked parkinsonism-spasticity syndrome (OMIM:300911, 4/5); X-linked intellectual disability, Hedera type (ORPHA:93952, occasional); intellectual developmental disorder, X-linked, syndromic, Hedera type (OMIM:300423, 1/2)
- EIF4G1 (eukaryotic translation initiation factor 4 gamma 1): Hereditary late-onset Parkinson disease (ORPHA:411602, occasional)

Phenotype: Hypomimic face
A reduced degree of motion of the muscles beneath the skin of the face, often associated with reduced facial crease formation.
Identifier: HP:0000338
Synonyms: Dull facial expression; Hypomimia
Parent terms: is a Abnormality of facial musculature; is a Decreased facial expression
